DOCK4 (Homo sapiens): relations recorded in curated interaction databases

DOCK4 interacts with ADAM10 (IntAct) [PMID 25036101]; ARHGAP11B (IntAct/BioGRID) [PMID 32203420]; ARHGAP36 (BioGRID) [PMID 32203420]; ARHGEF1 (IntAct/BioGRID) [PMID 32203420]; ARHGEF17 (BioGRID) [PMID 32203420]; ARRB1 (IntAct/BioGRID) [PMID 28514442, 33961781]; BICD1 (BioGRID) [PMID 28718761]; BICD2 (BioGRID) [PMID 28718761]; BRCA1 (BioGRID) [PMID 34591612]; DDA1 (BioGRID) [PMID 37689310]; DDX3X (BioGRID) [PMID 29395067]; DGCR2 (BioGRID) [PMID 33961781]; DHX15 (IntAct) [PMID 29021621]; DOCK3 (BioGRID) [PMID 33961781]; EFNA4 (BioGRID) [PMID 33961781]; EGFR (BioGRID) [PMID 18271526, 25754235]; EIF4A3 (BioGRID) [PMID 23084401]; ELMO1 (IntAct/BioGRID) [PMID 21930703, 26186194, 28514442, 33961781]; ELMO2 (BioGRID) [PMID 32203420, 32296183, 33961781]; ELMO3 (IntAct/BioGRID) [PMID 28514442, 33961781]; ERMAP (IntAct/BioGRID) [PMID 28514442, 33961781]; FASLG (IntAct/BioGRID) [PMID 19807924]; GAR1 (BioGRID) [PMID 32203420]; GARRE1 (BioGRID) [PMID 29395067]; GRB2 (IntAct/BioGRID) [PMID 21706016, 21988832, 28514442, 31980649, 33961781].
DOCK4 interacts with GRK5 (BioGRID) [PMID 22952844]; GYPA (BioGRID) [PMID 33961781]; HNRNPL (IntAct/BioGRID) [PMID 17353931]; HSCB (IntAct/BioGRID) [PMID 28380382]; HSPD1 (IntAct/BioGRID) [PMID 30021884]; ITSN1 (BioGRID) [PMID 32203420]; KRT8 (BioGRID) [PMID 34079125]; LTN1 (BioGRID) [PMID 29540532]; MAGI1 (IntAct) [PMID 28514442]; MAGOH (BioGRID) [PMID 23084401]; MAPRE3 (BioGRID) [PMID 34079125]; MUL1 (BioGRID) [PMID 33961781]; NPM1 (BioGRID) [PMID 23402259]; NPTN (BioGRID) [PMID 33961781]; NTRK1 (BioGRID) [PMID 25921289]; OCIAD1 (BioGRID) [PMID 33961781]; ODF2 (IntAct) [PMID 35709258]; PFN1 (BioGRID) [PMID 34079125]; PLEKHA4 (BioGRID) [PMID 31091453]; PRKAR1A (IntAct/BioGRID) [PMID 31980649]; PRNP (BioGRID) [PMID 36543142]; PXN (BioGRID) [PMID 34079125]; RAC1 (BioGRID) [PMID 31871319]; RARA (BioGRID) [PMID 23402259]; RNF115 (BioGRID) [PMID 22315970].
DOCK4 interacts with RPL22L1 (BioGRID) [PMID 32203420]; RPS6KA1 (BioGRID) [PMID 31678930]; RPS6KA2 (BioGRID) [PMID 31678930]; RPS6KA3 (BioGRID) [PMID 31678930]; SNAI1 (BioGRID) [PMID 29331416]; STAT1 (IntAct/BioGRID) [PMID 28514442, 33961781]; SYNE3 (BioGRID) [PMID 34079125]; TRIM67 (BioGRID) [PMID 36215168]; USP36 (BioGRID) [PMID 33968925]; VIM (BioGRID) [PMID 34079125]; VIRMA (BioGRID) [PMID 29507755]; VSIG8 (IntAct/BioGRID) [PMID 28514442, 33961781]; YWHAB (IntAct/BioGRID) [PMID 15324660]; YWHAG (IntAct/BioGRID) [PMID 36931259]; YWHAH (IntAct/BioGRID) [PMID 36931259]; ZRANB1 (BioGRID) [PMID 35944360].